isoprenoid biosynthetic process
Candidozyma auris, Gene Ontology annotations

The chemical reactions and pathways resulting in the formation of an isoprenoid compound, isoprene (2-methylbuta-1,3-diene) or compounds containing or derived from linked isoprene (3-methyl-2-butenylene) residues.

Identifier: GO:0008299
Synonyms: isoprenoid anabolism; isoprenoid biosynthesis; isoprenoid formation; isoprenoid synthesis
Parent terms: is a isoprenoid metabolic process; is a lipid biosynthetic process
Child terms with annotated genes: isopentenyl diphosphate biosynthetic process (2); terpenoid biosynthetic process (1)
Aspect: biological process
Evidence codes: IEA electronic annotation

Genes annotated directly: acts upstream of or within, IEA (15):
B9J08_001266, ERG12, B9J08_004500, CJI97_001183, CJI97_001340, B9J08_000696, B9J08_001553, CJI97_001757, CJI97_005606, B9J08_001421, HMG1, CJI97_000697, CJI97_004952, CJI97_003299, CJI97_003197

Further genes annotated to more specific terms (1):
B9J08_005007
